THAP11
Homo sapiens, Harmonizome dataset ChEA Transcription Factor Targets

THAP domain containing 11. The protein encoded by this gene contains a THAP domain, which is a conserved DNA-binding domain that has striking similarity to the site-specific DNA-binding domain (DBD) of Drosophila P element transposases. [provided by RefSeq, Jul 2008] (NCBI Entrez Gene Database, 57215)

Link: http://www.ncbi.nlm.nih.gov/gene/57215
Set type: transcription factor
Association: target gene-transcription factor associations from low-throughput or high-throughput transcription factor functional studies
Measurement: association by data aggregation

Genes (824):
AAK1, AAMP, ABCB8, ABCC5, ABCD4, ABCE1, ABCF2, ABHD8, ABLIM2, ABRAXAS2, ACAD8, ACADVL, ACLY, ACP2, ADAM22, ADO, ADPRS, AGAP1, AHCY, AHCYL2, AHDC1, AIMP1, AIRIM, ALG14, ALKBH8,
AMMECR1L, AMT, ANAPC10, ANKRA2, AP2M1, AP2S1, ARHGAP19, ARHGAP44, ARL10, ARL14EP, ARMC6, ARMC8, ARMH3, ARSK, ARV1, ASXL1, ATF4, ATG4C, ATL3, ATP13A2, ATP5F1E, ATP5MC1, ATP5MC2, ATP5PF, ATP5PO,
ATP6V1D, ATP6V1F, ATPAF2, AUP1, AZI2, B3GALNT2, BACE1, BANF1, BANP, BBS9, BCKDK, BCL2L12, BCS1L, BET1, BICD2, BIRC6, BOD1, BRCA1, BRD3, BRIX1, BRME1, BTF3L4, BTRC, BUB3, C12orf43,
C17orf75, C19orf47, C1orf159, C2CD3, C3orf38, C8orf76, CA11, CACYBP, CALCOCO1, CANT1, CAPN15, CASTOR3P, CBLL1, CBR4, CBX1, CC2D1A, CCDC117, CCDC126, CCDC157, CCDC18, CCDC90B, CCPG1, CCT4, CCT7, CDC25A,
CDC26, CDC34, CDCA3, CDCA8, CDIP1, CDIPT, CDK12, CDK19, CDK5, CDK8, CENPN, CENPT, CEP162, CEP164, CEP170, CEP57L1, CEP97, CFL1, CHCHD3, CHCHD4, CHCHD6, CHMP4B, CHORDC1, CIAO2A, CIC,
CIPC, CLCN7, CLDN12, CLDND1, CLEC16A, CLK3, CLP1, CLPP, CLSPN, CMAS, CMC2, CNIH4, CNOT4, CNOT8, CNPY4, CNST, CNTD1, CNTF, COA3, COG8, COMMD5, COMMD9, COPE, COPS4, COPS8,
COQ10A, COX7C, CPAP, CPEB3, CPOX, CREB3, CREBL2, CRTC2, CRYZL1, CSDE1, CSNK2B, CTDP1, CTF1, CTIF, CTNS, CTSB, CTU1, CYB561A3, CYB561D2, CYB5D1, DAD1, DAZAP1, DCAF1, DCAF17, DCUN1D2,
DDX19A, DDX23, DDX31, DDX39A, DDX46, DDX47, DDX49, DENND1A, DERL1, DESI2, DFFA, DGAT1, DHX33, DHX8, DIS3, DMAC1, DNAJB12, DNAJC17, DNAJC18, DNAJC7, DNM1, DNM1L, DNMT1, DPF1, DPM2,
DPYSL5, DRG2, DSTYK, DYM, DYNC1H1, DYNC1I2, DYNC2LI1, EAPP, ECD, EDEM2, EDEM3, EEF1AKMT2, EIF1AD, EIF2B4, EIF2S1, EIF2S2, EIF3G, EIF4A3, EIF4E, ELMOD3, EML6, EMSY, ENKD1, ENY2, ERCC1,
ERI3, ERP44, ESPL1, ETFDH, EWSR1, EXO1, EXOC4, EXOC8, FAM149B1, FAM168A, FAM185A, FAM234B, FAM53C, FAM78A, FANCG, FBF1, FBXO46, FBXO48, FBXW11, FBXW8, FCSK, FEM1A, FGD6, FGFR1, FIRRM,
FNTB, FOXA3, FSD1, FTO, FYCO1, FYTTD1, GAB1, GABPA, GATB, GEMIN6, GFUS, GID4, GIN1, GINS3, GLG1, GMPPA, GMPR2, GOSR1, GOT2, GPANK1, GPD1L, GPR108, GPT2, GSK3A, GSPT1,
GSTZ1, GTF2E1, GTF2H4, GTF2I, GTF3C4, GTF3C6, GTPBP2, GTSE1, H1-5, H2AC11, H2AC15, H2BC11, H2BC15, H2BP2, H4C14, H4C8, HAUS1, HAUS6, HCFC1R1, HDHD5, HEXIM1, HEXIM2, HIF1AN, HIGD2A, HIKESHI,
HIRIP3, HMBOX1, HP1BP3, HSD17B4, HSPA13, HTRA2, IFRD1, IFRD2, IFT20, IFT46, IFT70B, IFT88, IFTAP, IGFLR1, ILK, IMMT, ING1, ING3, INO80E, INPP5B, INPP5F, INTS1, INTS9, INVS, IPO13,
IQGAP3, IRF2BP1, IRF3, ITPR1, ITSN1, JARID2, JOSD2, JRK, JTB, KANSL1, KAT2A, KATNAL1, KBTBD6, KBTBD7, KCTD17, KCTD21, KCTD5, KIF13B, KIF2C, KIF3C, KIF5C, KLHDC4, KLHL28, KMT2B, KPNA3,
KRABD3, KRR1, KSR1, L3MBTL2, LAMTOR2, LCORL, LETM1, LLGL1, LMBRD2, LMNB2, LRWD1, LSM10, LZTR1, M6PR, MACROD1, MAF1, MAP2K5, MAP2K6, MAP3K10, MARS1, MATCAP2, MAU2, MAX, MCM3AP, MDH1,
ME2, MED11, MED24, MED27, MED4, MEI4, MEN1, MEPCE, METTL18, METTL8, MFN2, MFSD11, MIB2, MIMS1, MITF, MMACHC, MOCS1, MORF4L1, MPI, MRPL19, MRPL32, MRPL34, MRPL44, MRPL50, MRPL54,
MRPS22, MRPS25, MRPS33, MTMR6, MTR, MVB12A, MXI1, MYL6B, MYNN, MZF1, NAA38, NAPB, NBR1, NCBP3, NCLN, NDC1, NDRG3, NDUFA3, NDUFB2, NDUFB7, NDUFS6, NDUFS7, NDUFV1, NECAP2, NEDD8,
NEK4, NFKBIB, NFXL1, NIP7, NKIRAS1, NLE1, NME1, NMT1, NOMO1, NOP16, NPL, NPRL2, NR1D1, NR6A1, NSD3, NSL1, NUDCD1, NUDCD3, NUP133, NUP153, NUP54, NUP88, NUTF2, NXPE4, ODR4,
OPA1, ORMDL3, OTUD4, PA2G4, PABPC1, PANK3, PANK4, PAPOLA, PASK, PCBP2, PCGF6, PCM1, PCNP, PDCD10, PDE4DIP, PDE6D, PDIA5, PELI1, PEMT, PEX26, PGM2L1, PHACTR4, PHB1, PHF12, PHF13,
PHF23, PIGC, PIGO, PIGU, PIK3R2, PLAA, PLD3, PLEKHA1, PNKD, POLDIP3, POLQ, POLR1A, POLR1B, POMGNT2, POMT1, POMT2, POP1, PPCDC, PPIP5K2, PPME1, PPP1R12B, PPP1R12C, PPP1R3C, PPP1R7, PPP2R3C,
PPP2R5B, PPP4R3B, PPP6C, PPRC1, PRADC1, PRCC, PRIM1, PRKAB2, PRMT6, PRPF19, PRPF4, PRPF8, PSENEN, PSMA2, PSMB1, PSMB3, PSMD11, PSMG1, PSMG3, PTCD3, PTDSS2, PTPN23, PURG, QTRT2, R3HCC1L,
R3HDM1, RAB1A, RAB1B, RAB29, RAB30, RAB33B, RAB3C, RAB8B, RABL3, RAD1, RAD18, RAD51, RANGAP1, RBBP9, RBL2, RBM38, RBM6, RDH13, RDH14, RETSAT, REXO2, REXO4, RHBDD2, RHBDD3, RIC8B,
RIDA, RNASEH2A, RNASEH2C, RNF10, RNF115, RNF121, RNF185, RNF216, RNF44, RNMT, RO60, RPAIN, RPGRIP1L, RPIA, RPL15, RPL18, RPL23A, RPL26, RPL36, RPL7L1, RPLP2, RPP21, RPS12, RPS18, RPS19BP1,
RPS20, RPS23, RPS26, RPS27A, RPS27L, RPS3, RRP8, RSBN1, RTTN, RUBCN, SAMD12, SAP130, SCRIB, SDCCAG8, SDHAF3, SEC11C, SEC61A1, SEL1L, SERBP1, SERPINI1, SERTAD3, SESN1, SETD1A, SETMAR, SF3A1,
SFXN5, SGSM3, SH3BGRL2, SHARPIN, SHMT2, SHPK, SIRT2, SKP2, SLC12A6, SLC25A19, SLC27A1, SLC31A2, SLC35B2, SLC35B4, SLC38A9, SLC9A1, SLC9A8, SLC9D1, SMARCD1, SMNDC1, SMPD3, SMUG1, SNAPC3, SNAPIN, SNRPA,
SNX16, SNX17, SNX27, SNX3, SPCS2, SPECC1, SPHK2, SRPRB, SRSF1, SRSF2, SSU72, ST3GAL2, STAU1, STK10, STK25, STMN1, STOML2, STRADB, STRN, STX16, STX4, SUCLG1, SUGP1, SUGP2, SUPV3L1,
SWT1, SYT3, TAB1, TACC3, TACO1, TAF6, TAF8, TARBP2, TBC1D7, TBCK, TBPL1, TBX6, TCEA2, TCEANC2, TCOF1, TERF2, TFAP4, TFB2M, TFIP11, THAP11, THAP2, THOC6, THRAP3, THUMPD3, THYN1,
TIAL1, TIMM10, TIMM13, TIMM22, TLE4, TLN1, TMED4, TMED5, TMED9, TMEM102, TMEM11, TMEM115, TMEM129, TMEM138, TMEM147, TMEM161A, TMEM214, TMEM245, TMEM43, TMEM59, TMEM63B, TMEM74, TMOD3, TMTC3, TNFAIP1,
TOMM20, TOR1AIP1, TOR2A, TPGS1, TPR, TRAP1, TRAPPC13, TRAPPC3, TRIM23, TRIM41, TRIP4, TRIR, TRMT1L, TRPC2, TRUB1, TSSC4, TTBK2, TTC13, TUFM, TUT1, TXNDC12, TXNDC15, U2AF1L4, UBAC1, UBE2D1,
UBE2N, UBL3, UBLCP1, UBQLN4, UCHL5, UCKL1, UNK, UQCR10, USP48, USP5, USPL1, UTP15, VEZT, VPS25, VPS50, VPS52, VRK1, VTI1B, WAPL, WASF1, WBP2, WDPCP, WDR70, WDTC1, WNK1,
WRAP73, WRN, WRNIP1, XKR8, XPOT, XRN1, XTBD1, YBEY, YWHAE, YWHAG, ZBTB45, ZBTB7A, ZBTB8A, ZC3H11A, ZCCHC4, ZCCHC7, ZCCHC8, ZCWPW1, ZFC3H1, ZFHX2, ZFP1, ZFP28, ZFP41, ZFP82, ZFP91,
ZFR, ZFYVE1, ZFYVE19, ZFYVE28, ZKSCAN3, ZMAT5, ZNF112, ZNF142, ZNF169, ZNF174, ZNF189, ZNF2, ZNF219, ZNF226, ZNF235, ZNF239, ZNF24, ZNF263, ZNF274, ZNF276, ZNF286A, ZNF32, ZNF354A, ZNF354C, ZNF416,
ZNF436, ZNF444, ZNF445, ZNF496, ZNF551, ZNF566, ZNF606, ZNF646, ZNF668, ZNF691, ZNF692, ZNF729, ZNF768, ZNF770, ZNF780A, ZNF780B, ZNF787, ZNF790, ZNF8, ZNFX1, ZRANB3, ZSCAN20, ZSCAN22, ZW10
